GO term: death domain binding
Species: Sus scrofa
Database: Gene Ontology annotations
Description: Binding to a death domain of a protein. The death domain (DD) is a homotypic protein interaction module composed of a bundle of six alpha-helices. DD bind each other forming oligomers. Some DD-containing proteins are involved in the regulation of apoptosis and inflammation through their activation of caspases and NF-kappaB.
Identifier: GO:0070513
Parent terms: is a protein domain specific binding
Child terms with annotated genes: BH3 domain binding (3)
Aspect: molecular function
Evidence codes: IEA electronic annotation

Genes annotated directly (3):
- CRADD (CARD and death domain containing adaptor protein): enables, IEA
- TRADD (TNFRSF1A associated via death domain): enables, IEA
- RIPK1 (receptor interacting serine/threonine kinase 1): enables, IEA

Further genes annotated to more specific terms (3):
- BAX (BCL2 associated X, apoptosis regulator)
- KDSR (3-ketodihydrosphingosine reductase)
- RACK1 (receptor for activated C kinase 1)
